# regulation of lung blood pressure (GO:0014916)

Organism: Homo sapiens
Source: miEAA, GO Annotations indirect mature

microRNAs (51):
- hsa-miR-100-3p
- hsa-miR-32-5p
- hsa-miR-92b-3p
- hsa-miR-181d-5p
- hsa-miR-19a-3p
- hsa-miR-93-3p
- hsa-miR-215-5p
- hsa-miR-27a-3p
- hsa-miR-519d-3p
- hsa-miR-129-5p
- hsa-miR-490-5p
- hsa-miR-19b-3p
- hsa-miR-153-3p
- hsa-miR-550b-3p
- hsa-miR-3615
- hsa-miR-4716-5p
- hsa-miR-1304-3p
- hsa-miR-125b-1-3p
- hsa-miR-130a-3p
- hsa-miR-20a-5p
- hsa-miR-302d-5p
- hsa-miR-181b-5p
- hsa-miR-892c-3p
- hsa-miR-4772-3p
- hsa-miR-26b-5p
- hsa-miR-6890-3p
- hsa-miR-27b-3p
- hsa-miR-128-3p
- hsa-miR-452-5p
- hsa-miR-6800-3p
- hsa-miR-7-5p
- hsa-miR-17-5p
- hsa-miR-135b-5p
- hsa-miR-302c-3p
- hsa-miR-93-5p
- hsa-miR-106b-5p
- hsa-miR-6736-3p
- hsa-miR-4693-5p
- hsa-miR-100-5p
- hsa-miR-181c-5p
- hsa-miR-181a-5p
- hsa-miR-92a-3p
- hsa-miR-20b-5p
- hsa-miR-21-5p
- hsa-miR-135a-5p
- hsa-miR-103a-2-5p
- hsa-miR-192-5p
- hsa-miR-548c-3p
- hsa-miR-302b-5p
- hsa-miR-6787-3p
- hsa-miR-4676-3p
